Gene set: lsm4
Organism: Homo sapiens
Source: Harmonizome dataset GeneRIF Biological Term Annotations
Set type: biological term
Association: gene-biological term associations from literature-supported statements describing functions of genes
Measurement: association by literature curation
LSM4 homolog, U6 small nuclear RNA associated (S. cerevisiae). This gene encodes a member of the LSm family of RNA-binding proteins. LSm proteins form stable heteromers that bind specifically to the 3'-terminal oligo(U) tract of U6 snRNA and may play a role in pre-mRNA splicing by mediating U4/U6 snRNP formation. Alternatively spliced transcript variants encoding multiple isoforms have been observed for this gene. [provided by RefSeq, Nov 2011] (NCBI Entrez Gene Database, 25804)

Genes (3):
CLNS1A, LSM4, SLBP
